intraciliary transport particle A
Rattus norvegicus, Gene Ontology annotations

The smaller subcomplex of the intraciliary transport particle; characterized complexes have molecular weights of 710-760 kDa.

Identifier: GO:0030991
Synonyms: intraflagellar transport complex A; intraflagellar transport particle A
Parent terms: is a protein-containing complex; part of intraciliary transport particle
Aspect: cellular component
Evidence codes: IBA biological aspect of ancestor; IEA electronic annotation; ISO sequence orthology; ISS sequence or structural similarity

Genes annotated directly (6):
- AABR07063281.1: part of, IEA
- Ift140 (intraflagellar transport 140): part of, IBA; IEA; ISO
- Ift43 (intraflagellar transport 43): part of, IEA; IBA; ISO
- Ttc21b (tetratricopeptide repeat domain 21B): part of, IBA; IEA; ISO
- Wdr19 (WD repeat domain 19): part of, IBA; IEA; ISO
- Wdr35 (WD repeat domain 35): part of, ISS; IBA; ISO

Genes annotated directly: part of, ISO (9):
- Ift172 (intraflagellar transport 172)
- Ift22 (intraflagellar transport 22)
- Ift25 (intraflagellar transport 25)
- Ift38 (intraflagellar transport 38)
- Ift46 (intraflagellar transport 46)
- Ift52 (intraflagellar transport 52)
- Ift54 (intraflagellar transport 54)
- Ift70b (intraflagellar transport 70B)
- Ift81 (intraflagellar transport 81)

Genes annotated directly: part of, IEA; ISO (8):
Ift122, Ift20, Ift27, Ift56, Ift57, Ift74, Ift80, Ift88
